GO Biological Process Annotations 2025
Organism: Homo sapiens
Source: Harmonizome
curated annotations of genes with biological processes

## negative regulation of leukocyte differentiation
Any process that stops, prevents or reduces the frequency, rate or extent of leukocyte differentiation. (Gene Ontology, GO_1902106)
Genes: CLEC12A, FCGR2B, HLA-G, LILRB1, TMEM176B

## forebrain neuron fate commitment
The process in which the developmental fate of a cell becomes restricted such that it will develop into a neuron that resides in the forebrain. (Gene Ontology, GO_0021877)
Genes: TBR1

## metanephric smooth muscle tissue development
The process whose specific outcome is the progression of smooth muscle in the metanephros over time, from its formation to the mature structure. (Gene Ontology, GO_0072208)
Genes: OSR1, PRKD2

## L-alanine import across plasma membrane
Genes: SLC1A4, SLC38A4, SLC3A2, SLC7A8

## heat acclimation
Any process that increases heat tolerance of an organism in response to high temperatures. (Gene Ontology, GO_0010286)
Genes: HSBP1, HSBP1L1, HSPA1A, HSPA1B, HSPA6, RBBP7

## skeletal muscle thin filament assembly
The aggregation, arrangement and bonding together of proteins to form the actin-based thin filaments of myofibrils in skeletal muscle. (Gene Ontology, GO_0030240)
Genes: ACTA1, ACTC1, LMOD3, PROX1, TCAP, TTR

## sinoatrial node cell differentiation
The process in which a relatively unspecialized cell acquires specialized features of a sinoatrial (SA) node cell. SA node cells are pacemaker cells that are found in the sinoatrial node. (Gene Ontology, GO_0060921)
Genes: ISL1, MESP1, SHOX2, TBX18, TBX3

## tRNA decay
Genes: ANG, DICER1, ELAC2, PYDC1, SLFN13, TRNT1

## mitochondrial alanyl-tRNA aminoacylation
The process of coupling alanine to alanyl-tRNA in a mitochondrion, catalyzed by alanyl-tRNA synthetase. In tRNA aminoacylation, the amino acid is first activated by linkage to AMP and then transferred to either the 2'- or the 3'-hydroxyl group of the 3'-adenosine residue of the tRNA. (Gene Ontology, GO_0070143)
Genes: AARS2

## extracellular vesicle biogenesis
Genes: ARRDC1, ARRDC4, ATP13A2, PDCD6IP

## positive regulation of hexokinase activity
Any process that activates or increases the frequency, rate or extent of hexokinase activity. (Gene Ontology, GO_1903301)
Genes: TIGAR

## lung-associated mesenchyme development
The biological process whose specific outcome is the progression of a lung-associated mesenchyme from an initial condition to its mature state. This process begins with the formation of lung-associated mesenchyme and ends with the mature structure. Lung-associated mesenchyme is the tissue made up of loosely connected mesenchymal cells in the lung. (Gene Ontology, GO_0060484)
Genes: FGFR2, WNT11

## lymphatic endothelial cell fate commitment
Genes: NR2F2, PDPN, PROX1

## negative regulation of neuron migration
Any process that stops, prevents or reduces the frequency, rate or extent of neuron migration. (Gene Ontology, GO_2001223)
Genes: ADGRG1, COL3A1, CX3CL1, NEXMIF, SRGAP2, TNN

## pressure natriuresis
The process in which the volume of blood increases renal pressure and thereby results in both an increase in urine volume (diuresis) and an increase in the amount of sodium excreted in the urine (natriuresis). (Gene Ontology, GO_0003095)
Genes: CYP4A11, CYP4F12, CYP4F2

## outer ear morphogenesis
The process in which the anatomical structures of the outer ear are generated and organized. The outer ear is the part of the ear external to the tympanum (eardrum). It consists of a tube (the external auditory meatus) that directs sound waves on to the tympanum, and may also include the external pinna, which extends beyond the skull. (Gene Ontology, GO_0042473)
Genes: HOXA1, TBX1, TWIST1

## glycolate biosynthetic process
The chemical reactions and pathways resulting in the formation of glycolate, the anion of hydroxyethanoic acid (glycolic acid). (Gene Ontology, GO_0046295)
Genes: PARK7

## growth plate cartilage chondrocyte differentiation
The process in which a chondroblast acquires specialized structural and/or functional features of a chondrocyte that will contribute to the growth of a bone. A chondrocyte is a polymorphic cell that forms cartilage. (Gene Ontology, GO_0003418)
Genes: NPPC, TSKU

## cytochrome c-heme linkage
Genes: HCCS

## Tie signaling pathway
The series of molecular signals generated as a consequence of a Tie protein (a receptor) binding to one of its physiological ligands (an angiopoietin). (Gene Ontology, GO_0048014)
Genes: ANGPT1, ANGPT2, TEK

## farnesyl diphosphate metabolic process
The chemical reactions and pathways involving farnesyl diphosphate, an intermediate in carotenoid, sesquiterpene, squalene and sterol biosynthesis, as well as a substrate in protein farnesylation. (Gene Ontology, GO_0045338)
Genes: FDFT1, FDPS, PLPP6

## colon epithelial cell migration
The orderly movement of a colonic epithelial cell from one site to another, often during the development of a multicellular organism. (Gene Ontology, GO_0061580)
Genes: ANKRD44

## dolichyl diphosphate metabolic process
The chemical reactions and pathways involving dolichyl diphosphate, a diphosphorylated dolichol derivative. In eukaryotes, these function as carriers of mono- and oligosaccharide residues in the glycosylation of lipids and proteins within intracellular membranes. (Gene Ontology, GO_0046465)
Genes: DHDDS, DOLK, DOLPP1, NUS1, SRD5A3

## fructose import across plasma membrane
Genes: SLC2A5

## regulation of kidney size
Any process that modulates the size of a kidney. (Gene Ontology, GO_0035564)
Genes: HNF1A, HNF1B, LRRK2, PAX2

## negative regulation of protein polyubiquitination
Any process that stops, prevents or reduces the frequency, rate or extent of protein polyubiquitination. (Gene Ontology, GO_1902915)
Genes: CEP63, GPS2, PARP10, PLAA, PPIA, TRIM44

## negative regulation of adipose tissue development
Genes: KLF7, PARP1, SPI1

## spermine acetylation
The modification of spermine by addition of acetyl groups. (Gene Ontology, GO_0032919)
Genes: SAT2

## pyrimidine deoxyribonucleoside monophosphate biosynthetic process
The chemical reactions and pathways resulting in the formation of pyrimidine deoxynucleoside monophosphate, a compound consisting of a pyrimidine base linked to a deoxyribose sugar esterified with phosphate on the sugar. (Gene Ontology, GO_0009177)
Genes: DCTD, DUT, TYMS

## regulation of protein oligomerization
Any process that modulates the frequency, rate or extent of protein oligomerization. (Gene Ontology, GO_0032459)
Genes: EP300, HDAC6, ISG15

